Organism: Arabidopsis thaliana
Source: miEAA, miRBase Chromosomes precursor

microRNAs (89):
- ath-MIR5999
- ath-MIR394a
- ath-MIR5664
- ath-MIR773b
- ath-MIR5663
- ath-MIR5654
- ath-MIR864
- ath-MIR163
- ath-MIR161
- ath-MIR859
- ath-MIR415
- ath-MIR773a
- ath-MIR5645d
- ath-MIR838
- ath-MIR406
- ath-MIR2933a
- ath-MIR399b
- ath-MIR775
- ath-MIR781a
- ath-MIR395e
- ath-MIR8166
- ath-MIR5024
- ath-MIR776
- ath-MIR774a
- ath-MIR5635b
- ath-MIR395d
- ath-MIR858a
- ath-MIR159a
- ath-MIR395c
- ath-MIR156i
- ath-MIR856
- ath-MIR169d
- ath-MIR5648
- ath-MIR414
- ath-MIR5656
- ath-MIR5018
- ath-MIR402
- ath-MIR413
- ath-MIR157b
- ath-MIR400
- ath-MIR5649a
- ath-MIR426
- ath-MIR5640
- ath-MIR5649b
- ath-MIR829
- ath-MIR847
- ath-MIR858b
- ath-MIR5014a
- ath-MIR846
- ath-MIR157d
- ath-MIR5653
- ath-MIR4228
- ath-MIR171c
- ath-MIR165a
- ath-MIR169h
- ath-MIR169e
- ath-MIR774b
- ath-MIR159b
- ath-MIR839
- ath-MIR5630a
- ath-MIR399a
- ath-MIR837
- ath-MIR5630b
- ath-MIR5652
- ath-MIR404
- ath-MIR4227
- ath-MIR830
- ath-MIR5647
- ath-MIR835
- ath-MIR395f
- ath-MIR394b
- ath-MIR5014b
- ath-MIR157a
- ath-MIR171b
- ath-MIR5666
- ath-MIR395a
- ath-MIR833b
- ath-MIR5022
- ath-MIR2112
- ath-MIR842
- ath-MIR5025
- ath-MIR777
- ath-MIR167d
- ath-MIR158b
- ath-MIR5636
- ath-MIR833a
- ath-MIR472
- ath-MIR395b
- ath-MIR781b

microRNA set: Chromosome 1
